Organism: Homo sapiens
Source: Harmonizome dataset GeneRIF Biological Term Annotations
Set type: biological term
Association: gene-biological term associations from literature-supported statements describing functions of genes
Measurement: association by literature curation

Genes (45):
VDR, SCNN1D, TUBB7P, F10, IL6, ITGB1, SPRYD4, UTS2R, FKBP5, CCR5, IL18, IL1B, SYCP3, MICB, UBE2I, HOXA10, LIN28A, UGT1A1, TSPYL2, BTBD1, GADD45GIP1, GRM1, TRIM5, BTBD2, TOP1,
IL21, TRPA1, LACRT, GAD2, OPRK1, OCLN, OPRM1, TSHR, DYNLT1, SRSF7, AKT2, CYP2E1, ITGA2, OPRD1, KIN, IL1R2, HTT, ARSA, DPP4, ABCB1

Set: monkey
